TGIF2LY (Homo sapiens): relations recorded in curated interaction databases

TGIF2LY interacts with AHCYL1 (IntAct/BioGRID) [PMID 28514442, 33961781]; AHCYL2 (IntAct/BioGRID) [PMID 28514442, 33961781]; ANKHD1 (IntAct/BioGRID) [PMID 28514442, 33961781]; ANKRD17 (IntAct/BioGRID) [PMID 28514442, 33961781]; ARIH1 (IntAct/BioGRID) [PMID 28514442, 33961781]; CRBN (IntAct/BioGRID) [PMID 28514442, 33961781]; DCAF16 (IntAct/BioGRID) [PMID 28514442, 33961781]; DPYSL2 (IntAct/BioGRID) [PMID 28514442]; DPYSL5 (IntAct/BioGRID) [PMID 28514442, 33961781]; EIF2AK3 (IntAct/BioGRID) [PMID 28514442, 33961781]; GMNN (IntAct/BioGRID) [PMID 28514442, 33961781]; HAUS1 (BioGRID) [PMID 33961781]; IRGQ (IntAct/BioGRID) [PMID 28514442, 33961781]; KLHL24 (IntAct/BioGRID) [PMID 28514442]; LRP5 (IntAct/BioGRID) [PMID 28514442, 33961781]; LRP6 (IntAct/BioGRID) [PMID 28514442, 33961781]; MBIP (IntAct/BioGRID) [PMID 25416956]; NAB2 (IntAct/BioGRID) [PMID 25416956, 32296183]; NOTCH2NLA (BioGRID) [PMID 33961781]; OGFR (IntAct/BioGRID) [PMID 28514442, 33961781]; PBK (IntAct/BioGRID) [PMID 28514442, 33961781]; PCBD2 (IntAct/BioGRID) [PMID 20211142]; PDCD4 (IntAct/BioGRID) [PMID 28514442, 33961781]; PGP (IntAct/BioGRID) [PMID 28514442, 33961781]; RALB (IntAct/BioGRID) [PMID 28514442, 33961781].
TGIF2LY interacts with REPS1 (BioGRID) [PMID 33961781]; TGIF2LX (IntAct/BioGRID) [PMID 28514442, 33961781]; THNSL1 (IntAct/BioGRID) [PMID 28514442, 33961781]; TRIM27 (BioGRID) [PMID 33961781]; UBXN7 (IntAct/BioGRID) [PMID 28514442]; YWHAQ (BioGRID) [PMID 20618440]; YWHAZ (IntAct) [PMID 20618440].